Phenotype: abnormal submucosal gland morphology
Species: Rattus norvegicus
Database: Rat Genome Database, Mammalian Phenotype annotations
Description: any structural anomaly of the mucous-secreting glands located in the dense irregular connective tissue that lines organs and supports the mucosal membrane
Identifier: MP:0014033
Parent terms: is a abnormal mucous gland morphology
Child terms with annotated genes: abnormal trachea gland morphology (1)

Genes whose perturbation gives this phenotype (1):
- Edaradd (EDAR associated via death domain): PMID:31028034

Further genes annotated to more specific terms (1):
Cftr
